Organism: Caenorhabditis elegans
Source: WormEnrichr library Coexpression Predicted GO Molecular Function 2018
Set type: genes predicted for the term from their co-expression with genes already linked to it

Genes (84):
- act-2 (Actin-2)
- ani-1 (Anillin-like protein 1)
- ari-1.4 (Ariadne domain-containing protein;RBR-type E3 ubiquitin transferase)
- arid-1 (AT-rich interactive domain-containing protein arid-1)
- athp-2 (Bromodomain adjacent to zinc finger domain protein 1A)
- bub-3 (Mitotic checkpoint protein bub-3)
- cdc-25.1 (M-phase inducer phosphatase cdc-25.1)
- cdk-2 (Cyclin-dependent kinase 2;cyclin-dependent kinase)
- ced-3 (Cell death protein 3 subunit p17)
- ced-9 (Apoptosis regulator ced-9)
- cyk-4 (Rac GTPase-activating protein 1)
- dcap-2 (m7GpppN-mRNA hydrolase dcap-2)
- drsh-1 (Ribonuclease 3)
- dscc-1 (Sister chromatid cohesion protein DCC1)
- dsh-2 (DiSHevelled related)
- dut-1 (dUTP diphosphatase)
- ergo-1 (Piwi domain-containing protein;Piwi-like protein ergo-1)
- eri-1 (3'-5' exonuclease eri-1)
- F40F8.11 (NADAR domain-containing protein)
- gld-3 (Defective in germ line development protein 3)
- gld-4 (Poly(A) RNA polymerase gld-4)
- glh-3 (ATP-dependent RNA helicase glh-3)
- glp-1 (glp-1/Notch intracellular domain)
- hat-1 (Histone acetyltransferase type B catalytic subunit)
- him-1 (Structural maintenance of chromosomes protein 1)
- hira-1 (Protein HIRA;Protein HIRA-like C-terminal domain-containing protein)
- icp-1 (Inner centromere protein ARK-binding domain-containing protein)
- imb-2 (Importin N-terminal domain-containing protein)
- K12D12.5 (RNase H domain-containing protein)
- kin-4 (non-specific serine/threonine protein kinase)
- klp-19 (Kinesin-like protein klp-19)
- lem-4 (Ankyrin repeat and LEM domain-containing protein 2 homolog)
- lex-1 (Tat-binding homolog 7)
- lin-35 (Retinoblastoma-like protein homolog lin-35)
- lin-54 (CRC domain-containing protein;Protein lin-54)
- mcm-10 (Protein MCM10 homolog)
- mdt-8 (Mediator of RNA polymerase II transcription subunit 8)
- mes-1 (Protein mes-1)
- mes-4 (Histone-lysine N-methyltransferase mes-4)
- mex-1 (C3H1-type domain-containing protein)
- mex-5 (Zinc finger protein mex-5)
- mig-5 (Segment polarity protein dishevelled homolog mig-5)
- mlh-1 (DNA mismatch repair protein S5 domain-containing protein)
- mre-11 (Double-strand break repair protein mre-11)
- mys-2 (Histone acetyltransferase)
- npp-10 (Nuclear pore complex protein Nup98)
- npp-14 (Nuclear pore complex protein 14)
- npp-7 (RanBP2-type domain-containing protein)
- orc-1 (Origin recognition complex subunit 1)
- pash-1 (DRBM domain-containing protein)
- patr-1 (Protein PAT1 homolog 1)
- pcn-1 (Proliferating cell nuclear antigen)
- phf-10 (PHD finger protein 10;PHD-type domain-containing protein)
- pig-1 (Maternal embryonic leucine zipper kinase)
- plk-1 (Serine/threonine-protein kinase plk-1)
- pold-1 (DNA polymerase delta catalytic subunit)
- pold-2 (putative DNA polymerase delta small subunit)
- pole-1 (DNA polymerase epsilon catalytic subunit)
- prp-19 (Pre-mRNA-processing factor 19)
- puf-7 (Pumilio domain-containing protein 7)
- rae-1 (mRNA export factor rae-1)
- rcor-1 (REST corepressor rcor-1)
- rfc-1 (Replication factor C subunit 1)
- rga-3 (Rho-GAP domain-containing protein)
- scc-1 (Sister chromatid cohesion protein 1)
- sin-3 (Paired amphipathic helix protein sin-3)
- sinh-1 (Stress-activated map kinase-interacting protein 1 homolog)
- slx-1 (Structure-specific endonuclease subunit SLX1 homolog)
- smgl-2 (ATP-dependent RNA helicase DHX34)
- spd-2 (Spindle-defective protein 2)
- srgp-1 (Rho-GAP domain-containing protein)
- swsn-2.2 (SWI/SNF chromatin-remodeling accessory subunit 2)
- tba-1 (Tubulin alpha chain)
- tbb-1 (Tubulin beta chain)
- tim-1 (Protein timeless homolog)
- tlk-1 (Protein kinase domain-containing protein;Serine/threonine-protein kinase tousled-like 1)
- tpxl-1 (TPX2 domain-containing protein)
- uba-2 (SUMO-activating enzyme subunit uba-2)
- ubq-1 (Ubiquitin-related)
- unc-71 (Disintegrin and metalloproteinase domain-containing protein unc-71)
- wee-1.3 (Membrane-associated tyrosine- and threonine-specific cdc2-inhibitory kinase wee-1.3)
- zen-4 (Kinesin-like protein)
- zyg-12 (Zygote defective protein 12)
- zyg-9 (Zygote defective protein 9)

Gene list: H4 histone acetyltransferase activity (GO:0010485)
